Organism: Mus musculus
Source: miEAA, GO Annotations indirect mature

microRNAs (31):
mmu-miR-28c, mmu-miR-466q, mmu-miR-129-1-3p, mmu-miR-26a-5p, mmu-miR-122-5p, mmu-miR-28b, mmu-miR-509-5p, mmu-miR-129-2-3p, mmu-miR-5133, mmu-miR-466d-5p, mmu-miR-3085-3p, mmu-miR-24-3p, mmu-miR-296-5p, mmu-miR-1896, mmu-miR-466f-3p, mmu-miR-3470a, mmu-miR-488-5p, mmu-let-7b-5p, mmu-miR-30e-5p, mmu-miR-669c-3p, mmu-miR-466k, mmu-miR-3110-3p, mmu-miR-340-5p, mmu-miR-26b-5p, mmu-miR-3064-5p,
mmu-miR-5101, mmu-miR-466l-5p, mmu-miR-149-5p, mmu-miR-466i-5p, mmu-miR-467f, mmu-miR-17-5p

microRNA set: L-lysine transmembrane transporter activity (GO:0015189)
